# regulation of chromatin organization (GO:1902275)

Organism: Homo sapiens
Source: miEAA, GO Annotations indirect mature

microRNAs (428):
hsa-let-7a-3p, hsa-let-7b-3p, hsa-let-7b-5p, hsa-let-7c-3p, hsa-let-7e-5p, hsa-let-7f-1-3p, hsa-let-7f-2-3p, hsa-miR-1-3p, hsa-miR-101-3p, hsa-miR-103a-3p, hsa-miR-10a-5p, hsa-miR-10b-5p, hsa-miR-1185-1-3p, hsa-miR-1185-2-3p, hsa-miR-1185-5p, hsa-miR-1197, hsa-miR-1207-3p, hsa-miR-1233-5p, hsa-miR-1234-3p, hsa-miR-1236-3p, hsa-miR-124-3p, hsa-miR-1245b-3p, hsa-miR-1250-3p, hsa-miR-1252-3p, hsa-miR-1252-5p,
hsa-miR-1253, hsa-miR-1258, hsa-miR-126-5p, hsa-miR-1265, hsa-miR-1266-3p, hsa-miR-1270, hsa-miR-1271-3p, hsa-miR-1277-5p, hsa-miR-1278, hsa-miR-1283, hsa-miR-1293, hsa-miR-1296-5p, hsa-miR-1298-5p, hsa-miR-1301-3p, hsa-miR-1305, hsa-miR-132-3p, hsa-miR-1323, hsa-miR-135b-3p, hsa-miR-139-3p, hsa-miR-140-3p, hsa-miR-144-3p, hsa-miR-149-5p, hsa-miR-153-5p, hsa-miR-1538, hsa-miR-15a-5p,
hsa-miR-15b-5p, hsa-miR-16-1-3p, hsa-miR-16-5p, hsa-miR-17-5p, hsa-miR-1827, hsa-miR-186-5p, hsa-miR-18a-3p, hsa-miR-1909-5p, hsa-miR-190a-3p, hsa-miR-1911-3p, hsa-miR-1913, hsa-miR-1914-5p, hsa-miR-1915-3p, hsa-miR-192-5p, hsa-miR-193b-3p, hsa-miR-194-5p, hsa-miR-195-5p, hsa-miR-197-3p, hsa-miR-1976, hsa-miR-198, hsa-miR-19a-3p, hsa-miR-19b-3p, hsa-miR-204-5p, hsa-miR-208a-3p, hsa-miR-208b-3p,
hsa-miR-20a-5p, hsa-miR-211-5p, hsa-miR-2113, hsa-miR-2117, hsa-miR-212-3p, hsa-miR-212-5p, hsa-miR-215-5p, hsa-miR-218-2-3p, hsa-miR-218-5p, hsa-miR-221-3p, hsa-miR-223-5p, hsa-miR-2276-5p, hsa-miR-2392, hsa-miR-23a-3p, hsa-miR-23b-3p, hsa-miR-24-3p, hsa-miR-2467-3p, hsa-miR-2467-5p, hsa-miR-25-3p, hsa-miR-26a-5p, hsa-miR-26b-5p, hsa-miR-27b-3p, hsa-miR-28-5p, hsa-miR-29b-3p, hsa-miR-3064-5p,
hsa-miR-3074-5p, hsa-miR-30a-3p, hsa-miR-30a-5p, hsa-miR-30b-5p, hsa-miR-30c-1-3p, hsa-miR-30c-2-3p, hsa-miR-30c-5p, hsa-miR-30d-3p, hsa-miR-30d-5p, hsa-miR-30e-3p, hsa-miR-30e-5p, hsa-miR-3116, hsa-miR-3121-5p, hsa-miR-3133, hsa-miR-3135a, hsa-miR-3152-3p, hsa-miR-3154, hsa-miR-3156-5p, hsa-miR-3163, hsa-miR-3175, hsa-miR-3179, hsa-miR-3180-5p, hsa-miR-3183, hsa-miR-3188, hsa-miR-3189-3p,
hsa-miR-3189-5p, hsa-miR-32-5p, hsa-miR-3200-3p, hsa-miR-3202, hsa-miR-320a-3p, hsa-miR-320e, hsa-miR-324-3p, hsa-miR-328-3p, hsa-miR-329-5p, hsa-miR-331-3p, hsa-miR-335-3p, hsa-miR-33b-3p, hsa-miR-34a-3p, hsa-miR-34a-5p, hsa-miR-3606-3p, hsa-miR-361-5p, hsa-miR-3611, hsa-miR-3612, hsa-miR-3613-3p, hsa-miR-362-5p, hsa-miR-363-5p, hsa-miR-3646, hsa-miR-3652, hsa-miR-3658, hsa-miR-3662,
hsa-miR-3668, hsa-miR-3671, hsa-miR-3678-3p, hsa-miR-3679-5p, hsa-miR-374a-5p, hsa-miR-374b-3p, hsa-miR-377-5p, hsa-miR-3924, hsa-miR-3942-3p, hsa-miR-3942-5p, hsa-miR-3945, hsa-miR-3978, hsa-miR-410-3p, hsa-miR-421, hsa-miR-423-3p, hsa-miR-424-5p, hsa-miR-4252, hsa-miR-4265, hsa-miR-4277, hsa-miR-4278, hsa-miR-4296, hsa-miR-4297, hsa-miR-4322, hsa-miR-4326, hsa-miR-4424,
hsa-miR-4430, hsa-miR-4434, hsa-miR-4436b-5p, hsa-miR-4437, hsa-miR-4438, hsa-miR-4443, hsa-miR-4446-5p, hsa-miR-4455, hsa-miR-4474-3p, hsa-miR-448, hsa-miR-4483, hsa-miR-4494, hsa-miR-4499, hsa-miR-4505, hsa-miR-450a-1-3p, hsa-miR-4510, hsa-miR-4516, hsa-miR-4523, hsa-miR-4524a-5p, hsa-miR-4524b-5p, hsa-miR-4531, hsa-miR-4533, hsa-miR-4536-3p, hsa-miR-4648, hsa-miR-4654,
hsa-miR-4660, hsa-miR-4663, hsa-miR-4671-5p, hsa-miR-4674, hsa-miR-4695-3p, hsa-miR-4698, hsa-miR-4699-5p, hsa-miR-4701-5p, hsa-miR-4703-5p, hsa-miR-4716-3p, hsa-miR-4722-3p, hsa-miR-4723-3p, hsa-miR-4723-5p, hsa-miR-4728-3p, hsa-miR-4729, hsa-miR-4731-3p, hsa-miR-4733-3p, hsa-miR-4742-5p, hsa-miR-4745-3p, hsa-miR-4747-3p, hsa-miR-4747-5p, hsa-miR-4753-3p, hsa-miR-4755-5p, hsa-miR-4758-3p, hsa-miR-4761-3p,
hsa-miR-4762-5p, hsa-miR-4763-5p, hsa-miR-4769-5p, hsa-miR-4773, hsa-miR-4781-5p, hsa-miR-4789-5p, hsa-miR-4795-3p, hsa-miR-4796-3p, hsa-miR-4801, hsa-miR-484, hsa-miR-493-3p, hsa-miR-497-5p, hsa-miR-499a-5p, hsa-miR-5003-3p, hsa-miR-5006-3p, hsa-miR-5007-3p, hsa-miR-500b-5p, hsa-miR-501-5p, hsa-miR-5010-3p, hsa-miR-5011-5p, hsa-miR-503-5p, hsa-miR-505-3p, hsa-miR-5094, hsa-miR-510-3p, hsa-miR-5100,
hsa-miR-511-3p, hsa-miR-513a-3p, hsa-miR-513c-3p, hsa-miR-515-3p, hsa-miR-517a-3p, hsa-miR-517b-3p, hsa-miR-517c-3p, hsa-miR-5186, hsa-miR-5195-5p, hsa-miR-5196-5p, hsa-miR-519d-3p, hsa-miR-519e-3p, hsa-miR-520a-5p, hsa-miR-520g-3p, hsa-miR-520h, hsa-miR-525-5p, hsa-miR-539-5p, hsa-miR-545-3p, hsa-miR-548a-5p, hsa-miR-548ab, hsa-miR-548ad-5p, hsa-miR-548ae-3p, hsa-miR-548ae-5p, hsa-miR-548aj-3p, hsa-miR-548ak,
hsa-miR-548am-5p, hsa-miR-548ap-5p, hsa-miR-548aq-3p, hsa-miR-548aq-5p, hsa-miR-548ar-5p, hsa-miR-548as-5p, hsa-miR-548at-5p, hsa-miR-548au-5p, hsa-miR-548av-3p, hsa-miR-548ay-5p, hsa-miR-548b-5p, hsa-miR-548bb-5p, hsa-miR-548c-3p, hsa-miR-548c-5p, hsa-miR-548d-5p, hsa-miR-548g-3p, hsa-miR-548h-5p, hsa-miR-548i, hsa-miR-548j-5p, hsa-miR-548o-3p, hsa-miR-548o-5p, hsa-miR-548p, hsa-miR-548v, hsa-miR-548w, hsa-miR-548x-3p,
hsa-miR-548y, hsa-miR-550a-3-5p, hsa-miR-550a-5p, hsa-miR-551b-5p, hsa-miR-556-3p, hsa-miR-5581-5p, hsa-miR-5582-3p, hsa-miR-5586-3p, hsa-miR-5587-5p, hsa-miR-559, hsa-miR-5683, hsa-miR-5689, hsa-miR-5692a, hsa-miR-5692b, hsa-miR-5692c, hsa-miR-5696, hsa-miR-5698, hsa-miR-5699-5p, hsa-miR-570-3p, hsa-miR-5703, hsa-miR-577, hsa-miR-578, hsa-miR-5787, hsa-miR-579-3p, hsa-miR-580-3p,
hsa-miR-584-3p, hsa-miR-584-5p, hsa-miR-588, hsa-miR-589-3p, hsa-miR-590-3p, hsa-miR-597-3p, hsa-miR-607, hsa-miR-6078, hsa-miR-6081, hsa-miR-6083, hsa-miR-6086, hsa-miR-6131, hsa-miR-615-3p, hsa-miR-619-5p, hsa-miR-620, hsa-miR-623, hsa-miR-642a-3p, hsa-miR-642a-5p, hsa-miR-642b-3p, hsa-miR-646, hsa-miR-650, hsa-miR-6504-3p, hsa-miR-6504-5p, hsa-miR-6505-3p, hsa-miR-6506-5p,
hsa-miR-6507-5p, hsa-miR-6515-3p, hsa-miR-6515-5p, hsa-miR-653-3p, hsa-miR-655-5p, hsa-miR-661, hsa-miR-664a-3p, hsa-miR-664b-3p, hsa-miR-6727-3p, hsa-miR-6730-3p, hsa-miR-6731-5p, hsa-miR-6732-3p, hsa-miR-6745, hsa-miR-6747-3p, hsa-miR-6747-5p, hsa-miR-6748-5p, hsa-miR-6756-5p, hsa-miR-6758-3p, hsa-miR-6759-5p, hsa-miR-676-5p, hsa-miR-6764-5p, hsa-miR-6766-5p, hsa-miR-6769b-3p, hsa-miR-6770-5p, hsa-miR-6776-3p,
hsa-miR-6778-5p, hsa-miR-6782-5p, hsa-miR-6788-5p, hsa-miR-6789-5p, hsa-miR-6790-3p, hsa-miR-6793-5p, hsa-miR-6794-5p, hsa-miR-6795-3p, hsa-miR-6796-5p, hsa-miR-6798-5p, hsa-miR-6807-5p, hsa-miR-6809-3p, hsa-miR-6809-5p, hsa-miR-6824-5p, hsa-miR-6826-3p, hsa-miR-6828-5p, hsa-miR-6835-3p, hsa-miR-6838-5p, hsa-miR-6842-3p, hsa-miR-6846-3p, hsa-miR-6870-5p, hsa-miR-6871-5p, hsa-miR-6878-5p, hsa-miR-6883-3p, hsa-miR-6887-3p,
hsa-miR-6890-3p, hsa-miR-6892-3p, hsa-miR-6894-3p, hsa-miR-7-5p, hsa-miR-7107-5p, hsa-miR-7111-5p, hsa-miR-7151-3p, hsa-miR-7159-3p, hsa-miR-7159-5p, hsa-miR-7160-5p, hsa-miR-7162-3p, hsa-miR-758-5p, hsa-miR-760, hsa-miR-7850-5p, hsa-miR-8055, hsa-miR-8063, hsa-miR-8065, hsa-miR-8077, hsa-miR-8085, hsa-miR-877-3p, hsa-miR-888-3p, hsa-miR-922, hsa-miR-92a-3p, hsa-miR-92b-3p, hsa-miR-93-3p,
hsa-miR-942-3p, hsa-miR-944, hsa-miR-98-3p
